Gene list: tert-Butylhydroquinone CTD 00000961
Species: Homo sapiens
Database: Enrichr library DSigDB
Set type: genes related to a drug: targets, kinase assay hits, perturbation signatures and literature links
Resource: http://tanlab.ucdenver.edu/DSigDB/DSigDBv1.0/

Genes (42):
- ABCC1 (ATP binding cassette subfamily C member 1 (ABCC1 blood group))
- ABCC2 (ATP binding cassette subfamily C member 2)
- ABCG2 (ATP binding cassette subfamily G member 2 (JR blood group))
- AHR (aryl hydrocarbon receptor)
- AKR1C1 (aldo-keto reductase family 1 member C1)
- ALDH1A1 (aldehyde dehydrogenase 1 family member A1)
- ALOX15 (arachidonate 15-lipoxygenase)
- AR (androgen receptor)
- BCL2 (BCL2 apoptosis regulator)
- CD86 (CD86 molecule)
- CES1 (carboxylesterase 1)
- CREBBP (CREB binding lysine acetyltransferase)
- CUL3 (cullin 3)
- CXCL8 (C-X-C motif chemokine ligand 8)
- CYP19A1 (cytochrome P450 family 19 subfamily A member 1)
- CYP1A1 (cytochrome P450 family 1 subfamily A member 1)
- EHMT2 (euchromatic histone lysine methyltransferase 2)
- GABPA (GA binding protein transcription factor subunit alpha)
- GCLC (glutamate-cysteine ligase catalytic subunit)
- GCLM (glutamate-cysteine ligase modifier subunit)
- GMNN (geminin DNA replication inhibitor)
- GSR (glutathione-disulfide reductase)
- GSTM1 (glutathione S-transferase mu 1)
- GSTP1 (glutathione S-transferase pi 1)
- HBG1 (hemoglobin subunit gamma 1)
- HMOX1 (heme oxygenase 1)
- HSD17B10 (hydroxysteroid 17-beta dehydrogenase 10)
- HTT (huntingtin)
- IL2 (interleukin 2)
- IL2RA (interleukin 2 receptor subunit alpha)
- KEAP1 (kelch like ECH associated protein 1)
- NFE2L2 (NFE2 like bZIP transcription factor 2)
- NQO1 (NAD(P)H quinone dehydrogenase 1)
- NR1I2 (nuclear receptor subfamily 1 group I member 2)
- NR1I3 (nuclear receptor subfamily 1 group I member 3)
- PPARD (peroxisome proliferator activated receptor delta)
- PPARG (peroxisome proliferator activated receptor gamma)
- TDP1 (tyrosyl-DNA phosphodiesterase 1)
- TXNRD1 (thioredoxin reductase 1)
- UGT1A6 (UDP glucuronosyltransferase family 1 member A6)
- UGT1A9 (UDP glucuronosyltransferase family 1 member A9)
- UGT2B7 (UDP glucuronosyltransferase family 2 member B7)
